Organism: Mus musculus (genes given as human orthologs)
Source: Harmonizome dataset MPO Gene-Phenotype Associations
Set type: phenotype
Association: gene-phenotype associations from phenotyping studies of knockout mice
Measurement: association by various assays depending on phenotype

Genes (14):
AMER1, BCL2, BMP4, CDH4, CTNNBIP1, EMX2, EYA1, FRAS1, GREM1, ILK, OSR1, RET, SALL1, WT1

Gene list: increased metanephric mesenchyme apoptosis
increase in the number of cells of the metanephric mesenchyme (MM) undergoing programmed cell death; usually due to failure of MM cells to interact with the ureteric bud (UB) tips after UB invasion (Mammalian Phenotype Ontology, MP_0011386)
Link: http://www.informatics.jax.org/searches/Phat.cgi?id=MP:0011386
